# Prdm1

Organism: Mus musculus
Source: miEAA, miRTarBase mature

microRNAs (3):
mmu-let-7b-5p, mmu-miR-218-5p, mmu-miR-30e-5p
